Organism: Mus musculus
Source: PanglaoDB
Organ: Pancreas
Germ layer: Endoderm

Canonical markers (40):
Scgn, Slc30a8, Dpp4, Ttr, Gcg, Fev, Gls, Pgr, Pyy, Neurod1, Klhl41, Nkx6-1, Chga, Rgs4, Slc38a5, Ucp2, Gpr119, Plce1, Cryba2, Ldb2, Irx2, Smim24, Ptger3, Pemt, Loxl4,
Aldh1a1, Arx, Tm4sf4, F10, Fxyd5, Sh3gl2, Smarca1, Irx1, Mafb, Rfx6, Fap, Pcsk2, Pax6, Resp18, Gc

Other markers (6):
- Nkx2-2 (NK2 homeobox 2)
- Prrg2 (proline-rich Gla (G-carboxyglutamic acid) polypeptide 2)
- Glp1r (glucagon-like peptide 1 receptor)
- Pcsk1 (proprotein convertase subtilisin/kexin type 1)
- Kcnk16 (potassium channel, subfamily K, member 16)
- Pou3f4 (POU domain, class 3, transcription factor 4)

Cell type: Alpha cells
